Avian metapneumovirus 15a: curated Gene Ontology annotations
Source: UniProt-GOA
Evidence codes: ISS sequence or structural similarity

GTPase activity (molecular function, GO:0003924)
- L (RNA-directed RNA polymerase L): enables, ISS

host cell Golgi membrane (cellular component, GO:0044178)
- F (Fusion glycoprotein F0): located in, ISS

host cell cytoplasm (cellular component, GO:0030430)
- M2-2 (Protein M2-2): located in, ISS
- N (Nucleoprotein): located in, ISS
- Q2Y2M5 (Phosphoprotein): located in, ISS
- L: located in, ISS
- M2-1 (Protein M2-1): located in, ISS

host cell nucleus (cellular component, GO:0042025)
- M2-1: located in, ISS

host cell plasma membrane (cellular component, GO:0020002)
- F: located in, ISS
- SH (Small hydrophobic protein): located in, ISS

virion membrane (cellular component, GO:0055036)
- F: located in, ISS
- SH: located in, ISS
